Organism: Candida tropicalis MYA-3404
Source: Gene Ontology annotations
Aspect: biological process
Evidence codes: IEA electronic annotation

Genes annotated directly (1):
- HMT1 (protein-arginine omega-N methyltransferase): acts upstream of or within, IEA

GO term: peptidyl-arginine modification
The modification of peptidyl-arginine.
Identifier: GO:0018195
Parent terms: is a protein modification process
